Aplasia/Hypoplasia of the nipples
Homo sapiens, DisGeNET, all sources

UMLS: C3150086
Class: Finding

Score 0.1 to 0.3 (16):
EFNB1, LETM1, NSD2, NELFA, WNT3, TP63, PIGL, FIG4, WASHC5, DOLK, PIGN, CCDC22, VAC14, TWIST2, KCTD1, RSPO2
